GO term: laminin-1 binding
Species: Canis lupus familiaris
Database: Gene Ontology annotations
Description: Binding to laminin-1, a glycoprotein trimer with the subunit composition alpha1, beta1, gamma1.
Identifier: GO:0043237
Synonyms: laminin-111 binding
Parent terms: is a laminin binding
Aspect: molecular function
Evidence codes: IEA electronic annotation

Genes annotated directly: enables, IEA (4):
- NID1 (nidogen 1)
- NTN4 (netrin 4)
- DAG1 (dystroglycan 1)
- PXDN (peroxidasin)
